Organism: Homo sapiens
Source: miEAA, NPInter precursor

microRNAs (6):
- hsa-mir-181c
- hsa-mir-181d
- hsa-mir-196a-2
- hsa-mir-32
- hsa-mir-320a
- hsa-mir-421

microRNA set: NONHSAG015595
